Organism: Homo sapiens
Source: miEAA, NPInter precursor

microRNAs (2):
hsa-mir-448, hsa-mir-320a

microRNA set: ULK1
